Signature: Leukemia_Durig03_14genes
Species: Homo sapiens
Database: GeneSigDB
Description: Table 3. Differentially expressed genes in CD38+ vs CD38- B-CLL patients For comparative analysis of CD38  and CD38  B-CLL patients  only genes called present by the Affymetrix algorithm in at least one third of the profiles were selected (approximately 2500 in both series). Differentially regulated genes were identified by comparing the median signal intensities of the two groups using the Wilcoxon rank sum test at a significance level of .05 and defining a cut-off fold change of   1.5 (approximately 75 genes in each series [UPNs 1-38 and UPNs 39-77  respectively]). Fourteen of these CD38 distinction candidate genes were found to fulfill the statistical selection criteria in both series and are shown in the table. Data are median signal intensities of the two groups.
Tissue: Leukemia
Study organism: Human
Platform: affy_HuGeneFL
Source paper: PMID 12456497, Table31

Genes (12):
ATP2B1, BIK, CD38, CERS1, CLK1, EGR3, FLNB, ITGA4, MEF2C, NRIP1, TRIB2, ZAP70
